hsa-miR-4306
Homo sapiens, DIANA-TarBase v9

Targets supported by Chimeric fragments (9):
ARF1 BCLAF1 EEF2 EMD IGF2BP1 SERINC1 SLC30A4 WDR43 ZNF652

Targets supported by Chimeric fragments, PAR-CLIP (2):
LRRC58, MT-CO1

Targets supported by PAR-CLIP (329):
ADGRL2, ADNP, AFTPH, AGFG1, AGO1, AGO2, AKIRIN1, AL035425.2, ALDH9A1, AMMECR1L, AMOTL1, ANKRD11, ANKRD52, APBB2, API5, ARHGAP11A, ARHGDIA, ARID1A, ARID4B, ARID5B, ARPP19, ASCC2, ASPH, ASPM, ASXL1,
ATF7IP, ATN1, ATP5F1B, ATXN3, BACH1, BACH2, BASP1, BCOR, BMI1, BMPR2, BRMS1L, BTBD3, BTF3L4, BZW1, C2CD2L, C2orf42, CAD, CALM1, CALU, CAP1, CBLL1, CBX3, CBX6, CBX8, CCND2,
CD2AP, CDAN1, CDC5L, CDK4, CDK6, CDKN2AIP, CENPL, CHAMP1, CKB, COCH, COPS2, COPZ1, CPEB4, CPNE1, CPOX, CPSF6, CSDE1, CSNK2A2, CSTB, CTDSPL2, CTNNB1, DCAF7, DCUN1D3, DDAH1, DDX6,
DERL2, DLX2, DNAJB9, DNMT1, DR1, DYRK1A, DYRK1B, E2F7, EI24, EIF3A, EIF4G1, ELK1, ELK4, ELOVL4, EMC10, ENSG00000255730, ERC1, FAM53C, FEM1B, FEM1C, FHIP2A, FOXB1, FOXC1, G3BP1, GABPA,
GALNT7, GAS2L3, GATA6, GLI3, GMFB, GORASP2, GOSR1, GPATCH2, GTF2A1, H2AC12, HAPSTR1, HASPIN, HMGB3, HNRNPA1, HNRNPF, HNRNPH1, HNRNPU, HNRNPUL1, HOXA9, HOXB8, HOXD13, HSP90AB1, HSPH1, ICMT, ID4,
IFIT5, INCENP, INSIG1, ISCA1, JMY, KDM1A, KIF5B, KLHL15, KRAS, LENG8, LIN7C, LMBR1L, LMNB1, LMNB2, LOC128125816, LUC7L2, LYN, MAP1B, MAP3K2, MAP7D1, MARS1, MATR3, MAZ, MCM4, MCM7,
MED24, MED28, MICAL2, MIS12, MOB4, MRPL3, MSI2, MT-ND1, MT-ND4L, MT-ND5, MTCL1, MTPAP, MTPN, MYBL1, NACC1, NDUFB2, NHSL1, NIF3L1, NKRF, NMT1, NR3C1, NR6A1, NRAS, NUCKS1, NUFIP2,
OAZ1, OSTM1, OTUD3, PARP1, PAX9, PCBP1, PCGF2, PDCD4, PDIA6, PEDS1-UBE2V1, PGK1, PIK3R1, PIM1, PINK1, PLAG1, PLS3, PNN, POFUT1, POLD2, POU2F1, PPP1CB, PPP3R1, PRELID3B, PRKAG1, PRKG1,
PRPF38B, PRPF40A, PRPF8, PRR3, PSAT1, PSMB1, PSMB3, PSMC4, PSME3, PTCH2, PTP4A2, PUM1, PUS1, RAB10, RAB11FIP1, RAB1A, RAB5B, RAF1, RAP2A, RBBP5, RBM15, RBM4, RBPJ, RC3H1, RFC4,
RHOA, RMND5A, RNF146, RNF38, RPF1, RPL37, RPN1, RPS4X, SAMTOR, SARAF, SCD, SEC24A, SESN2, SET, SETD5, SETD7, SF1, SF3B3, SFPQ, SFT2D1, SIX4, SLC1A5, SLC25A3, SLC3A2, SLFN11,
SMAD5, SOX4, SP3, SPCS3, SPIN1, SRRM2, SRSF1, SRSF2, SSU72, STARD3, STARD7, STC2, STIP1, SUPT16H, TAB2, TARDBP, TLNRD1, TM9SF3, TMED10, TMEM107, TMEM248, TMEM50A, TMEM97, TMPO, TNFRSF10B,
TNPO1, TNRC6B, TNRC6C, TOMM20, TOR1AIP2, TRA2A, TRA2B, TRIM56, TRPS1, TSC22D3, TSHZ1, TSLIG3B, TSN, TSPAN31, TSPYL1, TSR1, TTC28, TTLL12, TTYH3, TUBAL3, UBE2E1, UBE2R2, UBN2, UGCG, UHMK1,
UNC119, VCP, VPS26C, WASF2, WEE1, WLS, YTHDF3, YWHAH, ZBTB21, ZC3H15, ZCCHC10, ZFHX3, ZFYVE21, ZHX2, ZIC2, ZMAT3, ZNF100, ZNF121, ZNF146, ZNF264, ZNF346, ZNF431, ZNF644, ZNF678, ZNF689,
ZNF703, ZNF800, ZNF805, ZNF850
